Organism: Sus scrofa
Source: Gene Ontology annotations
Aspect: molecular function
Evidence codes: IEA electronic annotation

Genes annotated directly (3):
- CHIT1 (chitinase 1): enables, IEA
- CHIA (chitinase acidic): enables, IEA
- CTBS (chitobiase): enables, IEA

GO term: endochitinase activity
Catalysis of the hydrolysis of nonterminal (1->4)-beta linkages of N-acetyl-D-glucosamine (GlcNAc) polymers of chitin and chitodextrins. Typically, endochitinases cleave randomly within the chitin chain.
Identifier: GO:0008843
Synonyms: 1,4-beta-poly-N-acetylglucosaminidase; chitinase; chitodextrinase; poly-beta-glucosaminidase
Parent terms: is a chitinase activity
